Organism: Mus musculus
Source: Gene Ontology annotations
Aspect: molecular function
Evidence codes: ISO sequence orthology

Genes annotated directly (1):
- Nptxr: enables, ISO

GO term: pentraxin receptor activity
Combining with a pentraxin and transmitting the signal from one side of the membrane to the other to initiate a change in cell activity.
Identifier: GO:0008029
Synonyms: pentaxin receptor
Parent terms: is a opsonin receptor activity
